Phenotype: decreased anterior commissure size
Species: Mus musculus
Database: Mouse Genome Informatics, Mammalian Phenotype annotations of single-gene genotypes
Description: reduced size of a round bundle of nerve fibers that crosses the midline of the brain near the anterior limit of the third ventricle
Identifier: MP:0008226
Synonyms: decreased size of anterior commissure; reduced size of Ac; reduced size of anterior commissure; reduced size of commissura anterior; reduced size of commissure anterior
Parent terms: is a abnormal anterior commissure morphology

Genes whose perturbation gives this phenotype (14):
- Arhgap5 (Rho GTPase activating protein 5): Arhgap5<tm1Jset>/Arhgap5<tm1Jset> PMID:12015964
- Plxna4 (plexin A4): Plxna4<tm1Matl>/Plxna4<tm1Matl> PMID:15721238
- Eml1 (echinoderm microtubule associated protein like 1): Eml1<tm1.2Ics>/Eml1<tm1.2Ics> PMID:31173351; Eml1<tm1.2Ics>/Eml1<+> PMID:31173351
- Draxin (dorsal inhibitory axon guidance protein): Draxin<tm1Htnk>/Draxin<tm1Htnk> PMID:19150847; Draxin<tm1Htnk>/Draxin<+> PMID:19150847
- App (amyloid beta precursor protein): App<tm2Cwe>/App<tm2Cwe> PMID:10200318; App<tm1Cwe>/App<tm1Cwe> PMID:10200318
- Cables1 (CDK5 and Abl enzyme substrate 1): Cables1<Tg(CAG-rtTA,CAG-tTS)138Utr>/Cables1<+> PMID:20967545
- Emx2 (empty spiracles homeobox 2): Emx2<tm1Pgr>/Emx2<tm1Pgr> PMID:9012509
- Shtn1 (shootin 1): Shtn1<tm1Nngk>/Shtn1<tm1Nngk> PMID:30082022
- Svbp (small vasohibin binding protein): Svbp<em1Mjom>/Svbp<em1Mjom> PMID:31363758
- Nr2e1 (nuclear receptor subfamily 2, group E, member 1): Nr2e1<tm1Gsc>/Nr2e1<tm1Gsc> PMID:9394001
- Kifbp (kinesin family binding protein): Kifbp<em1Hmy>/Kifbp<em1Hmy> PMID:29192291; Kifbp<em2Hmy>/Kifbp<em2Hmy> PMID:29192291
- Ppm1l (protein phosphatase 1 (formerly 2C)-like): Ppm1l<tm1Tkoba>/Ppm1l<tm1Tkoba> PMID:27680501
- Itsn1 (intersectin 1 (SH3 domain protein 1A)): Itsn1<Gt(pT1ATGBetageo)1Ruiz>/Itsn1<Gt(pT1ATGBetageo)1Ruiz> PMID:23447614
- Itpr3 (inositol 1,4,5-triphosphate receptor 3): Itpr3<tf>/Itpr3<tf> PMID:25879444
